Relations of Homo sapiens RUVBL2 in curated interaction databases, through Pathway Commons (part 1 of 2)

RUVBL2 interacts with AAR2 (BioGRID) [PMID 28515276, 28561026]; ACE2 (BioGRID) [PMID 36057605]; ACO2 (BioGRID) [PMID 27684187]; ACTB (IntAct/BioGRID/HPRD) [PMID 12963728, 14966270, 17643375, 22939629, 26344197, 26496610 and 2 more]; ACTC1 (BioGRID) [PMID 30890647]; ACTG1 (BioGRID) [PMID 17643375, 26344197]; ACTL6A (IntAct/BioGRID/HPRD) [PMID 12963728, 14966270, 15647280, 16230350, 17643375, 17721549 and 6 more]; ACTL6B (IntAct/BioGRID) [PMID 28514442, 33961781]; ACTR5 (IntAct/BioGRID/HPRD) [PMID 16230350, 17643375, 17721549, 26496610, 28514442, 29643506 and 3 more]; ACTR6 (IntAct/BioGRID/HPRD) [PMID 15647280, 16230350, 17643375, 24463511, 26344197, 28514442 and 3 more]; ACTR8 (IntAct/BioGRID/HPRD) [PMID 16230350, 17643375, 17721549, 28514442, 33961781, 35271311]; ADAR (BioGRID) [PMID 32433965]; ADARB1 (BioGRID) [PMID 32433965]; ADRM1 (BioGRID) [PMID 35831314]; AGO1 (IntAct/BioGRID) [PMID 17932509]; AGO2 (IntAct/BioGRID) [PMID 17932509]; AGO3 (IntAct/BioGRID) [PMID 19167051]; AGR2 (BioGRID) [PMID 20888340, 30575818]; AHI1 (BioGRID) [PMID 35821088]; AIFM1 (BioGRID) [PMID 33961781]; AIMP2 (BioGRID) [PMID 35546148]; AIRE (BioGRID) [PMID 20085707]; AKAP8 (BioGRID) [PMID 26344197]; AKT1 (BioGRID) [PMID 34941261]; ANG (IntAct) [PMID 28777577].
RUVBL2 interacts with ANLN (BioGRID) [PMID 31586073]; ANP32E (IntAct/BioGRID) [PMID 24463511, 35831314]; AP2M1 (BioGRID) [PMID 19380743]; APC (BioGRID) [PMID 33961781]; APEX1 (IntAct) [PMID 20808282]; APOA1 (BIND) [PMID 15829968]; APP (BioGRID) [PMID 21832049]; APPL1 (BioGRID) [PMID 19433865]; APPL2 (BioGRID) [PMID 19433865]; AR (BioGRID) [PMID 35785414]; ARF6 (BioGRID) [PMID 17643375]; ARHGAP1 (BioGRID) [PMID 26344197]; ARMC5 (BioGRID) [PMID 35687106]; ARNT (BioGRID) [PMID 27684187]; ASNSD1 (BioGRID) [PMID 35271311]; ASS1 (BioGRID) [PMID 26344197]; ASXL1 (BioGRID) [PMID 36180891]; ASXL2 (BioGRID) [PMID 36180891]; ASXL3 (BioGRID) [PMID 36180891]; ATF2 (BioGRID/HPRD) [PMID 11713276, 18397884]; ATG16L1 (BioGRID) [PMID 30196744]; ATM (BIND) [PMID 15829968]; AURKB (BioGRID) [PMID 31586073]; BAG3 (BioGRID) [PMID 23824909]; BAG5 (BioGRID) [PMID 32850835].
RUVBL2 interacts with BAP1 (BioGRID) [PMID 34591877, 35446349]; BCAP31 (BioGRID) [PMID 35831314]; BCAS1 (IntAct/BioGRID) [PMID 17353931]; BCCIP (BIND) [PMID 15829968]; BCL3 (BIND/BioGRID/HPRD) [PMID 15829968, 20800578]; BIRC2 (BIND) [PMID 15829968]; BIRC3 (BIND/BioGRID) [PMID 15829968, 30948266]; BMI1 (IntAct/BioGRID) [PMID 24457600, 34316702]; BMPR1A (BioGRID) [PMID 27684187]; BRCA1 (BioGRID) [PMID 25184681, 26831064]; BRD2 (BioGRID) [PMID 26344197]; BRD3 (BioGRID) [PMID 26344197]; BRD4 (BioGRID) [PMID 30554943, 32416067]; BRD8 (IntAct/BioGRID/HPRD) [PMID 12963728, 14966270, 15647280, 16230350, 24463511, 28514442 and 5 more]; BTF3 (BioGRID) [PMID 33644029]; BTRC (BIND) [PMID 15829968]; BZW1 (BioGRID) [PMID 35831314]; CACYBP (BioGRID) [PMID 35271311]; CAD (BioGRID) [PMID 22939629, 26344197]; CAMKK1 (IntAct/BioGRID) [PMID 28514442, 33961781]; CAPZB (BioGRID) [PMID 35271311]; CASTOR3P (IntAct) [PMID 16230350]; CBL (BioGRID) [PMID 36470425]; CBX4 (IntAct) [PMID 21282530]; CC2D1A (BioGRID) [PMID 35831314].
RUVBL2 interacts with CCAR2 (BioGRID) [PMID 17643375]; CCDC103 (IntAct/BioGRID) [PMID 25416956]; CCDC8 (BioGRID) [PMID 24711643]; CCDC87 (BioGRID) [PMID 17643375]; CCND1 (BIND) [PMID 15829968]; CCNF (BioGRID) [PMID 33729478, 36114006]; CD274 (BioGRID) [PMID 36376293]; CD82 (BIND) [PMID 15829968]; CDC5L (IntAct/BioGRID) [PMID 20467437]; CDC73 (BioGRID) [PMID 27462432]; CDCA5 (BioGRID) [PMID 31010829]; CDK1 (BIND) [PMID 15829968]; CDK7 (BioGRID) [PMID 17643375, 36042349]; CDK9 (BioGRID) [PMID 17643375, 27684187]; CDKN2A (IntAct/BioGRID) [PMID 17955473]; CENPA (IntAct/DIP/BioGRID) [PMID 20080577]; CEP63 (IntAct) [PMID 35709258]; CFAP298 (BioGRID) [PMID 35271311]; CFDP1 (BioGRID) [PMID 26344197, 35271311]; CFTR (IntAct/BioGRID) [PMID 26618866, 31324722, 36012204]; CHD4 (BioGRID) [PMID 28561026]; CHD8 (BioGRID) [PMID 35831314]; CHMP4B (BioGRID) [PMID 31586073]; CHMP4C (BioGRID) [PMID 31586073]; CIC (BioGRID) [PMID 29844126].
RUVBL2 interacts with CIT (BioGRID) [PMID 31586073]; CLTCL1 (BioGRID) [PMID 33961781]; CNOT9 (BioGRID) [PMID 17643375]; COPE (BioGRID) [PMID 27684187]; CORO1B (BioGRID) [PMID 26344197]; CRBN (BioGRID) [PMID 26990986]; CRTAC1 (IntAct/BioGRID) [PMID 28514442]; CRY1 (BioGRID) [PMID 25756610]; CRY2 (BioGRID) [PMID 25756610]; CSNK1A1 (BioGRID) [PMID 27684187]; CSNK2A1 (BioGRID) [PMID 35271311]; CSNK2A2 (BioGRID) [PMID 35271311]; CSTF3 (BIND) [PMID 15829968]; CTBP1 (IntAct) [PMID 31041561]; CTNNB1 (BIND/DIP/BioGRID/HPRD) [PMID 11080158, 15829968, 16699503, 18087039, 20603076, 27684187]; CTNNBIP1 (BioGRID) [PMID 19433865]; CTSD (BIND) [PMID 15829968]; CUL1 (IntAct/BioGRID) [PMID 21145461, 35831314]; CUL3 (IntAct/BioGRID) [PMID 21145461, 35563538]; CUL4A (BioGRID) [PMID 32235678]; CUL7 (BioGRID) [PMID 24711643]; CYLD (BioGRID) [PMID 27591049]; DCAF11 (BioGRID) [PMID 37689310]; DCPS (BioGRID) [PMID 29478914]; DDB1 (BioGRID) [PMID 35831314].
RUVBL2 interacts with DDB2 (BIND) [PMID 15829968]; DDI2 (BioGRID) [PMID 27114451]; DDX17 (DIP) [PMID 20080577]; DDX3X (DIP) [PMID 20080577]; DDX42 (BioGRID) [PMID 17643375]; DDX5 (DIP) [PMID 20080577]; DERL1 (BioGRID) [PMID 28137758]; DKC1 (IntAct/BioGRID) [PMID 18358808, 19179534, 26186194, 28514442, 28561026, 33961781 and 1 more]; DLD (IntAct/BioGRID) [PMID 29128334]; DLG2 (BIND) [PMID 15829968]; DLK1 (BioGRID) [PMID 33961781]; DMAP1 (IntAct/BioGRID/HPRD) [PMID 12963728, 14966270, 15647280, 16230350, 17643375, 22939629 and 7 more]; DNAAF10 (BioGRID) [PMID 28561026, 33961781, 35271311]; DNAJA1 (BioGRID) [PMID 35831314]; DNAJB4 (IntAct/BioGRID) [PMID 32296183]; DNASE2 (IntAct/BioGRID) [PMID 17353931]; DNM1L (IntAct/BioGRID) [PMID 29128334]; DNM2 (BioGRID) [PMID 17643375]; DOT1L (BioGRID) [PMID 35850772]; DPCD (IntAct/BioGRID/HPRD) [PMID 16189514, 17353931, 17643375, 25416956, 28514442, 28561026 and 3 more]; DPYSL5 (BioGRID) [PMID 35831314]; DR1 (BioGRID) [PMID 35271311]; DSP (DIP) [PMID 20080577]; DYNC1H1 (BioGRID) [PMID 26344197, 35831314]; DYNC1I2 (BioGRID) [PMID 28718761, 35831314].
RUVBL2 interacts with DYNC2H1 (BioGRID) [PMID 26344197]; EAF1 (IntAct) [PMID 16230350]; EAPP (BioGRID) [PMID 28561026, 35271311, 35831314]; EED (BioGRID) [PMID 24457600]; EEF1A1 (IntAct/BioGRID) [PMID 20808282, 22939629, 26344197]; EEF1AKMT3 (BioGRID) [PMID 23349634]; EEF2 (IntAct) [PMID 20371770, 20808282]; EFTUD2 (BioGRID) [PMID 17643375, 28515276, 28561026, 35271311]; EGFR (BioGRID) [PMID 28065597]; EGR2 (BIND) [PMID 15829968]; EHD1 (BIND) [PMID 15829968]; EHMT2 (BioGRID) [PMID 20603076]; EIF3G (BioGRID) [PMID 35831314]; EIF3I (BioGRID) [PMID 35831314]; EIF4A1 (DIP) [PMID 20080577]; EIF4A3 (IntAct) [PMID 20371770]; EIF4B (BioGRID) [PMID 35831314]; EIF6 (BioGRID) [PMID 26344197]; EML4 (BioGRID) [PMID 35831314]; EP300 (IntAct/BioGRID) [PMID 20808282]; EP400 (IntAct/DIP/BioGRID/HPRD) [PMID 11509179, 12963728, 14966270, 15647280, 16230350, 16601686 and 8 more]; EPC1 (IntAct/BioGRID/HPRD) [PMID 12963728, 14966270, 15647280, 16230350, 24463511, 27153538 and 3 more]; EPC2 (IntAct/BioGRID/HPRD) [PMID 14966270, 15647280, 16230350, 24463511, 28514442, 33961781 and 1 more]; ERCC1 (DIP) [PMID 26503038]; ERCC4 (DIP) [PMID 26503038].
RUVBL2 interacts with ERCC8 (BioGRID) [PMID 22902626]; ERVK-19 (IntAct) [PMID 16230350]; ESR1 (IntAct/BioGRID) [PMID 21182205, 25604459]; ESR2 (IntAct) [PMID 25604459]; EXOSC10 (BIND/IntAct/BioGRID/HPRD) [PMID 15231747]; EZH2 (BioGRID) [PMID 36517590]; FANCD2 (BioGRID) [PMID 31180492]; FAS (BIND) [PMID 15829968]; FBL (BioGRID) [PMID 17636026]; FBXO25 (BioGRID) [PMID 20473970]; FBXO6 (BioGRID) [PMID 22268729]; FBXO7 (BioGRID) [PMID 27503909]; FBXW7 (BioGRID) [PMID 33658012]; FDFT1 (IntAct/BioGRID/HPRD) [PMID 16169070]; FGF4 (BIND) [PMID 15829968]; FGFR1 (BioGRID) [PMID 18022941]; FKBP5 (BioGRID) [PMID 35271311]; FKBP8 (BioGRID) [PMID 35271311]; FLI1 (BIND) [PMID 15829968]; FLII (BioGRID) [PMID 35831314]; FLNA (DIP) [PMID 20080577]; FLRT1 (BIND) [PMID 15829968]; FN1 (IntAct/BioGRID) [PMID 19738201]; FNBP1 (BioGRID) [PMID 35831314]; FOSL1 (BIND) [PMID 15829968].
RUVBL2 interacts with FOXR2 (IntAct/BioGRID) [PMID 28514442]; FZD8 (BIND) [PMID 15829968]; FZR1 (BioGRID) [PMID 33306668]; GABARAPL1 (IntAct) [PMID 20562859]; GAL (BIND) [PMID 15829968]; GDPD5 (BioGRID) [PMID 33961781]; GEMIN5 (BioGRID) [PMID 35831314]; GET3 (BioGRID) [PMID 22863883]; GNL1 (BioGRID) [PMID 35831314]; GNS (BioGRID) [PMID 35831314]; GOLGA4 (BioGRID) [PMID 35831314]; GOLPH3 (BioGRID) [PMID 26344197]; GORASP2 (BioGRID) [PMID 35271311]; GRB2 (IntAct/BioGRID) [PMID 12577067, 31980649]; GRHL1 (IntAct) [PMID 35013237]; GRID1 (BIND) [PMID 15829968]; GRWD1 (BioGRID) [PMID 29991511]; GSPT1 (BioGRID) [PMID 35831314]; GSTP1 (BIND) [PMID 15829968]; GTF2H1 (BIND) [PMID 15829968]; H1-0 (BioGRID) [PMID 35271311]; H1-2 (BioGRID) [PMID 35271311]; H2AC11 (IntAct) [PMID 24463511]; H2AC13 (IntAct) [PMID 24463511]; H2AC15 (IntAct) [PMID 24463511].
RUVBL2 interacts with H2AC16 (IntAct) [PMID 24463511]; H2AC17 (IntAct) [PMID 24463511]; H2AC18 (BioGRID) [PMID 35271311]; H2AC19 (BioGRID) [PMID 35271311]; H2AC21 (BioGRID) [PMID 35271311]; H2AC4 (IntAct) [PMID 29643506]; H2AC8 (IntAct) [PMID 29643506]; H2AX (BioGRID) [PMID 28242625]; H2AZ1 (IntAct/BioGRID) [PMID 17721549, 22467210, 24463511, 28242625, 33961781, 35271311]; H2AZ2 (BioGRID) [PMID 35271311]; H2BC1 (IntAct/BioGRID) [PMID 26186194, 28514442, 33961781]; H2BC10 (IntAct/BioGRID) [PMID 24463511, 33961781]; H2BC11 (IntAct) [PMID 29643506]; H2BC21 (BioGRID) [PMID 35271311]; H2BC3 (BioGRID) [PMID 27248496]; H2BC4 (IntAct/BioGRID) [PMID 24463511, 33961781]; H2BC5 (BioGRID) [PMID 35271311]; H2BC6 (IntAct/BioGRID) [PMID 24463511, 33961781]; H2BC7 (IntAct/BioGRID) [PMID 24463511, 33961781]; H2BC8 (IntAct/BioGRID) [PMID 24463511, 33961781]; H3C1 (IntAct) [PMID 24463511, 29643506]; H3C10 (IntAct) [PMID 24463511, 29643506]; H3C11 (IntAct) [PMID 24463511, 29643506]; H3C12 (IntAct) [PMID 24463511, 29643506]; H3C13 (BioGRID) [PMID 35271311].
RUVBL2 interacts with H3C14 (BioGRID) [PMID 35271311]; H3C15 (BioGRID) [PMID 35271311]; H3C2 (IntAct) [PMID 24463511, 29643506]; H3C3 (IntAct) [PMID 24463511, 29643506]; H3C4 (IntAct) [PMID 24463511, 29643506]; H3C6 (IntAct) [PMID 24463511, 29643506]; H3C7 (IntAct) [PMID 24463511, 29643506]; H3C8 (IntAct) [PMID 24463511, 29643506]; H4C1 (IntAct/BioGRID) [PMID 24463511, 29643506, 30804502, 35271311]; H4C11 (IntAct/BioGRID) [PMID 24463511, 29643506, 30804502, 35271311]; H4C12 (IntAct/BioGRID) [PMID 24463511, 29643506, 30804502, 35271311]; H4C13 (IntAct/BioGRID) [PMID 24463511, 29643506, 30804502, 35271311]; H4C14 (IntAct/BioGRID) [PMID 24463511, 29643506, 30804502, 35271311]; H4C15 (IntAct/BioGRID) [PMID 24463511, 29643506, 30804502, 35271311]; H4C16 (IntAct/BioGRID) [PMID 24463511, 29643506, 30804502, 35271311]; H4C2 (IntAct/BioGRID) [PMID 24463511, 29643506, 30804502, 35271311]; H4C3 (IntAct/BioGRID) [PMID 24463511, 29643506, 30804502, 35271311]; H4C4 (IntAct/BioGRID) [PMID 24463511, 29643506, 30804502, 35271311]; H4C5 (IntAct/BioGRID) [PMID 24463511, 29643506, 30804502, 35271311]; H4C6 (IntAct/BioGRID) [PMID 24463511, 29643506, 30804502, 35271311]; H4C8 (IntAct/BioGRID) [PMID 24463511, 29643506, 30804502, 35271311]; H4C9 (IntAct/BioGRID) [PMID 24463511, 29643506, 30804502, 35271311]; HADHB (BioGRID) [PMID 35831314]; HBB (BIND) [PMID 15829968]; HBE1 (BIND) [PMID 15829968].
RUVBL2 interacts with HCFC1 (BioGRID) [PMID 35831314]; HDAC1 (BIND/BioGRID/HPRD) [PMID 15829968, 16699503, 19433865, 20603076, 35831314]; HDAC2 (BioGRID) [PMID 19433865, 35831314]; HDAC4 (BIND/BioGRID/HPRD) [PMID 15829968, 27684187]; HDAC5 (BIND/BioGRID) [PMID 15829968, 21081666]; HDAC6 (BioGRID) [PMID 29278704]; HDLBP (BioGRID) [PMID 36244648]; HERC2 (DIP) [PMID 26503038]; HEXIM1 (BioGRID) [PMID 29845934]; HIF1A (BioGRID) [PMID 20603076, 27320910]; HINT1 (BioGRID) [PMID 16014379]; HJURP (IntAct/DIP/BioGRID) [PMID 20080577]; HLA-B (IntAct) [PMID 17353931]; HMGA1 (BioGRID) [PMID 35271311]; HNF1B (BioGRID) [PMID 27684187]; HNF4A (BIND) [PMID 14988562]; HNRNPA1 (BioGRID) [PMID 35831314]; HNRNPF (BioGRID) [PMID 35831314]; HNRNPR (IntAct) [PMID 20808282]; HNRNPU (DIP/BioGRID) [PMID 17643375, 20080577]; HP1BP3 (BioGRID) [PMID 35271311]; HPSE2 (BIND) [PMID 15829968]; HSD17B10 (IntAct/BioGRID) [PMID 29128334]; HSP90AA1 (BioGRID) [PMID 35271311]; HSP90AB1 (BioGRID) [PMID 35271311].
RUVBL2 interacts with HSP90AB2P (BioGRID) [PMID 35271311]; HSP90AB4P (BioGRID) [PMID 35271311]; HSPA1A (IntAct/BioGRID/HPRD) [PMID 12963728, 20808282, 32687490]; HSPA1B (IntAct/BioGRID/HPRD) [PMID 12963728, 20808282, 32687490]; HSPA1L (BioGRID) [PMID 17643375]; HSPA5 (BioGRID) [PMID 17643375, 26344197, 35831314, 36042349]; HSPA7 (BioGRID) [PMID 32687490]; HSPA8 (BioGRID) [PMID 27684187, 35831314]; HSPB1 (BioGRID) [PMID 30669930]; HUWE1 (BioGRID) [PMID 25147182]; IFI16 (BioGRID) [PMID 31665637]; IGF2 (BIND) [PMID 15829968]; IGF2-AS (BIND) [PMID 15829968]; IKBKE (IntAct/BioGRID) [PMID 17353931]; IKZF1 (BioGRID) [PMID 35583604]; IKZF3 (BioGRID) [PMID 35583604]; ILF2 (IntAct/BioGRID) [PMID 20808282]; ILF3 (IntAct) [PMID 20808282]; ILK (IntAct/BioGRID) [PMID 25852190]; ING3 (IntAct/BioGRID/HPRD) [PMID 12963728, 14966270, 15647280, 16230350, 16387653, 24463511 and 4 more]; INO80 (IntAct/BioGRID) [PMID 16230350, 17721549, 18026119, 21303910, 28514442, 28561026 and 3 more]; INO80B (IntAct/BioGRID/HPRD) [PMID 16230350, 17721549, 28514442, 28561026, 29643506, 33961781]; INO80C (IntAct/BioGRID/HPRD) [PMID 16230350, 17721549, 28514442, 33961781, 35271311]; INO80D (IntAct/BioGRID/HPRD) [PMID 16230350, 17721549, 28514442, 33961781]; INO80E (IntAct/BioGRID/HPRD) [PMID 16230350, 17643375, 17721549, 18922472, 21303910, 28514442 and 1 more].
RUVBL2 interacts with INSIG1 (BioGRID) [PMID 32322062]; IPO4 (BioGRID) [PMID 26344197]; IPO9 (IntAct) [PMID 24463511]; IQGAP1 (BioGRID) [PMID 35831314]; ISG15 (BioGRID) [PMID 33024031]; ITFG1 (BioGRID) [PMID 25437307]; IWS1 (BioGRID) [PMID 28561026]; JMJD1C (BIND) [PMID 15829968]; JUN (IntAct) [PMID 25609649]; JUP (BioGRID) [PMID 27684187]; KAT14 (BioGRID) [PMID 35271311]; KAT5 (IntAct/BioGRID/HPRD) [PMID 10966108, 12963728, 14966270, 15647280, 16230350, 17704809 and 5 more]; KAT6A (BioGRID) [PMID 36180891]; KATNIP (IntAct) [PMID 26714646]; KCTD15 (IntAct/BioGRID) [PMID 28514442, 33961781]; KDM1A (BioGRID) [PMID 35831314]; KHDRBS1 (BioGRID) [PMID 35831314]; KIF14 (BioGRID) [PMID 31586073]; KIF20A (BioGRID) [PMID 31586073]; KIF2A (BioGRID) [PMID 35271311]; KIF5B (BioGRID) [PMID 35831314]; KLC1 (BioGRID) [PMID 35831314]; KLF16 (IntAct/BioGRID) [PMID 35140242]; KLF8 (IntAct/BioGRID) [PMID 35140242]; KPNA1 (IntAct/BioGRID) [PMID 26496610].
RUVBL2 interacts with KPNA2 (BioGRID) [PMID 35271311]; KPNB1 (BioGRID) [PMID 17643375, 35271311]; L1TD1 (IntAct) [PMID 25702638]; LARP7 (BioGRID) [PMID 26725010, 29845934]; LARS1 (BioGRID) [PMID 27684187]; LEO1 (BioGRID) [PMID 35271311]; LIG1 (BioGRID) [PMID 35831314]; LIG4 (BioGRID) [PMID 22990118]; LIMK2 (IntAct/BioGRID) [PMID 25852190]; LIN28A (IntAct) [PMID 34816099]; LMO1 (BIND) [PMID 15829968]; LMO7 (DIP) [PMID 20080577]; LNX1 (IntAct/BioGRID) [PMID 25416956, 32296183]; LRPPRC (BioGRID) [PMID 35831314]; LRRFIP1 (BioGRID) [PMID 33961781, 35831314]; LRRK2 (IntAct/BioGRID) [PMID 23075850, 31046837]; LUC7L2 (BioGRID) [PMID 35831314]; LUC7L3 (BioGRID) [PMID 35831314]; MACROH2A1 (BioGRID) [PMID 28242625, 35271311]; MACROH2A2 (BioGRID) [PMID 35271311]; MAGEA3 (BioGRID) [PMID 31267705]; MAGOH (IntAct) [PMID 20371770]; MAP1B (BioGRID) [PMID 28561026, 35777956]; MAP1LC3A (IntAct) [PMID 20562859]; MAP1LC3B (IntAct) [PMID 20562859].
RUVBL2 interacts with MAP2K3 (IntAct/BioGRID) [PMID 31980649]; MAP3K1 (IntAct) [PMID 14743216]; MAP3K14 (IntAct) [PMID 14743216]; MAP3K3 (IntAct) [PMID 14743216]; MAP3K7 (IntAct) [PMID 14743216]; MAP4 (BioGRID) [PMID 35831314]; MAPK7 (IntAct/BioGRID) [PMID 31980649]; MAPT (IntAct) [PMID 26269332, 35063084]; MATR3 (BioGRID) [PMID 17643375, 29884807]; MAU2 (BioGRID) [PMID 31010829]; MAX (BioGRID) [PMID 29028833, 35271311, 35831314]; MBIP (BioGRID) [PMID 35271311]; MBTD1 (IntAct/BioGRID) [PMID 27153538, 28514442, 33961781, 35271311, 35705031]; MCFD2 (BioGRID) [PMID 26344197]; MCM2 (IntAct) [PMID 20808282]; MCM3 (IntAct) [PMID 20808282]; MCM4 (IntAct) [PMID 20808282]; MCM5 (IntAct) [PMID 20808282]; MCM6 (IntAct) [PMID 20808282]; MCM7 (IntAct) [PMID 20808282]; MCPH1 (BioGRID) [PMID 29150431]; MCRS1 (IntAct/BioGRID/HPRD) [PMID 16230350, 17721549, 28514442, 33961781]; MDM2 (BioGRID) [PMID 24583282]; MEAF6 (IntAct/BioGRID/HPRD) [PMID 12963728, 14966270, 15647280, 16230350, 28514442, 33961781 and 1 more]; MECOM (BioGRID) [PMID 23858473].
RUVBL2 interacts with MEN1 (BIND/BioGRID) [PMID 15829968, 35850772]; MEPCE (BioGRID) [PMID 17643375, 29845934]; METTL18 (BioGRID) [PMID 23349634]; METTL3 (IntAct/BioGRID) [PMID 29507755]; MGA (BioGRID) [PMID 35831314]; MINDY3 (BIND) [PMID 15829968]; MINDY4 (BioGRID) [PMID 29795372]; MKI67 (BIND) [PMID 15829968]; MLH1 (BioGRID) [PMID 17148452]; MME (IntAct/BioGRID) [PMID 17342744]; MMP1 (BIND) [PMID 15829968]; MOB3C (BioGRID) [PMID 37536630]; MORF4L1 (IntAct/BioGRID/HPRD) [PMID 12963728, 14966270, 15647280, 16230350, 17573780, 20332121 and 7 more]; MORF4L2 (IntAct/BioGRID/HPRD) [PMID 12963728, 15647280, 16230350, 17573780, 20332121, 20808282 and 3 more]; MRE11 (IntAct) [PMID 20808282]; MRGBP (IntAct/BioGRID/HPRD) [PMID 12963728, 15647280, 16230350, 17573780, 24463511, 28514442 and 1 more]; MRPL23 (BIND) [PMID 15829968]; MTCH2 (BioGRID) [PMID 27684187]; MTOR (BioGRID) [PMID 22544753]; MXI1 (BIND) [PMID 15829968]; MYC (IntAct/DIP/BioGRID) [PMID 11839798, 12660246, 17314511, 20509972, 29467282, 32140074 and 3 more]; MYCL (IntAct/BioGRID) [PMID 28514442]; MYH9 (BioGRID) [PMID 35831314]; MYO1E (BioGRID) [PMID 35831314]; NAP1L1 (IntAct) [PMID 24463511].